mmu-miR-210-3p
Mus musculus, RegNetwork

Targets (147):
1110004F10Rik, 2310061I04Rik, Acot12, Acvr1b, Adgrb1, Adgrd1, Aloxe3, Ambn, Angptl4, Armc8, B4galt5, Bcl3, Bdnf, Btbd10, Btnl2, Ccdc97, Cct3, Cdsn, Coxfa4, Ctbp2, Dapk1, Dennd5a, Efna3, Elfn2, Enpp1,
Epha7, Ephb1, Far1, Fchsd2, Fgf18, Fnta, Foxn3, Gal3st3, Galk1, Gm5627, Golph3, Gpam, Gpd1l, Gpr37, Gpr39, Grin1, Gsr, Hars2, Hectd4, Hhip, Hif3a, Hivep2, Hivep3, Iscu, Itga6,
Jade2, Jag2, Kat6a, Kcna4, Kcnh5, Kcnk10, Kcnn2, Lipg, Lrch4, Mast1, Mdga1, Med4, Memo1, Mettl24, Mid1ip1, Mmrn1, Mobp, Mtch1, Nptx1, Nrn1l, Nup58, Odz3, Orai1, Pcdh12, Pcgf5,
Pkp4, Pml, Ppm1a, Ppp1r10, Ppp1r12c, Ppp4r3b, Pptc7, Prdm6, Prdm8, Prkra, Prrg2, Ptgr3, Ptpn1, Rab12, Rab3b, Rbm22, Rgs7, Rims2, Rlf, Rnf220, Rspry1, Rubcn, Runx1t1, Sap130, Scgn,
Scn1b, Scrt1, Seh1l, Selenos, Senp7, Septin8, Serpina3c, Sertad4, Setd2, Sez6l, Shisa6, Shtn1, Slain1, Slc30a8, Slc38a1, Slitrk5, Sorbs2, Spatc1l, Stat6, Strn, Syf2, Tcf7l2, Tet2, Thyn1, Tigd4,
Tmem151b, Tmem216, Tmod4, Tomm70a, Tpm1, Tpm3, Tubg1, Tut7, Txnip, Ube2n, Ubn2, Ucp2, Uhrf2, Usp12, Xpo7, Xrn2, Yae1d1, Zfp467, Zfp827, Zfp879, Zmat3, Zmym4
